Organism: Dictyostelium discoideum
Source: Gene Ontology annotations
Aspect: molecular function
Evidence codes: IBA biological aspect of ancestor; IDA direct assay

Genes annotated directly (4):
- arpA (actin related protein 1): contributes to, IBA
- hipA (ENTH domain-containing protein): enables, IBA
- ponA (actin binding protein): enables, IDA PMID:18522444
- dynB (dynactin 50 kDa subunit): contributes to, IBA

GO term: cytoskeletal protein-membrane anchor activity
The binding activity of a molecule that brings together a cytoskeletal protein or protein complex and a plasma membrane lipid or membrane-associated protein, in order to maintain the localization of the cytoskeleton at a specific cortical membrane location.
Identifier: GO:0106006
Synonyms: cytoskeletal protein to membrane recruiting activity
Parent terms: is a cytoskeletal adaptor activity; is a protein-membrane adaptor activity
